GAGE12I (Homo sapiens): relations recorded in curated interaction databases

GAGE12I interacts with EXOC3L2 (IntAct/BioGRID) [PMID 32296183]; GAGE2D (BioGRID) [PMID 33961781]; GAGE8 (BioGRID) [PMID 33961781]; GMCL1 (IntAct/BioGRID) [PMID 23029259, 25416956, 32296183]; GMCL2 (IntAct/BioGRID) [PMID 25416956]; PLEKHF2 (IntAct/BioGRID) [PMID 32296183]; PSMB5 (IntAct/BioGRID) [PMID 32296183].